Set: fatty acid elongase activity (GO:0009922)
Species: Caenorhabditis elegans
Database: WormEnrichr library Coexpression Predicted GO Molecular Function 2018
Set type: genes predicted for the term from their co-expression with genes already linked to it

Genes (186):
gba-1, tba-4, abce-1, gta-1, pcp-3, anmt-2, dhcr-24, dhs-3, asg-2, ugt-12, coq-8, pept-1, prdh-1, T16G12.1, best-14, bcat-1, asb-2, lipl-5, hyl-2, pmt-2, zipt-2.1, asp-2, apy-1, F25B5.3, gldc-1,
T02G5.7, C18B2.5, ctsa-3.1, tdo-2, acox-1.2, nas-37, cyp-35A2, C31H5.6, eppl-1, fce-1, aqp-8, ech-5, asp-5, elo-2, gba-4, fat-4, ads-1, inx-16, F09E5.3, Y47G6A.19, ugt-16, cpr-4, erfa-1, R07E3.1, W03D8.8,
T10F2.2, cest-1.2, haf-4, acl-7, ltah-1.2, C26B9.5, eif-3.H, csq-1, tsn-1, ndus-8, cest-2.2, anp-1, fars-1, fat-6, sec-23, gsnl-1, zipt-13, vha-16, ugt-44, gly-8, hpd-1, mpc-1, ZC434.9, mxl-3, F35C8.5,
srf-3, C14H10.3, nkb-3, nduf-9, ugt-21, bli-3, cpr-5, tpi-1, dpyd-1, mrp-3, alh-3, ugt-48, kat-1, fard-1, ctsa-2, tnt-2, eif-2alpha, exc-15, oatr-1, tufm-1, pgp-3, spg-7, aqp-7, abhd-3.2, elo-6,
drd-1, ugt-17, haao-1, mct-4, cyn-1, gcst-1, inx-15, R09F10.1, smd-1, aco-2, men-1, asp-1, gcp-2.1, glt-1, ges-1, amt-4, nstp-2, haf-9, elo-5, mppa-1, elo-1, B0303.11, hmit-1.3, pcp-1, nuo-5,
ctsa-1.1, abt-4, ipgm-1, aat-4, eelo-2, alh-6, nhx-8, adk-1, AC3.5, vha-11, trak-1, F32H5.1, slc-36.2, Y16B4A.2, itr-1, ugt-47, pmt-1, cept-1, kdin-1, alh-12, vha-4, ivd-1, pph-5, aat-6, acox-1.5,
elo-3, Y32F6A.4, nhx-2, mct-3, gst-36, pcp-4, Y7A5A.1, ech-7, acox-1.4, ugt-30, pcp-2, kcc-1, alh-1, hpo-8, zip-3, K02F3.2, lev-11, fshr-1, atad-3, wars-1, F56F10.1, ugt-6, vha-12, C45E5.1, C38H2.2,
cpz-2, dnpp-1, rhr-1, K12H4.7, got-1.2, asp-3, gly-5, alh-11, spl-1, vha-6, ugt-62
